Organism: Macaca mulatta
Source: Gene Ontology annotations
Aspect: biological process
Evidence codes: IEA electronic annotation

Genes annotated directly (1):
- FFAR4 (free fatty acid receptor 4): involved in, IEA

GO term: positive regulation of glucagon secretion
Any process that activates or increases the frequency, rate or extent of the regulated release of glucagon.
Identifier: GO:0070094
Synonyms: up regulation of glucagon secretion; up-regulation of glucagon secretion; upregulation of glucagon secretion
Parent terms: is a regulation of glucagon secretion; is a positive regulation of peptide hormone secretion
Regulates: positively regulates glucagon secretion
